# MYOD1 (myogenic differentiation 1) (part 3 of 9)

Organism: Homo sapiens
Source: GTRD 20.06
Method: at least one ChIP-seq meta-cluster of the factor in the promoter, -1000 to +100 bp from the transcription start site

Bound genes, continued:
DMRTC2, DMTF1, DMTF1-AS1, DMTN, DMWD, DMXL1, DMXL2, DNA2, DNAAF1, DNAAF10, DNAAF11, DNAAF19, DNAAF3, DNAAF3-AS1, DNAAF4, DNAAF4-CCPG1, DNAAF5, DNAAF8, DNAAF9, DNAH1, DNAH10, DNAH11, DNAH12, DNAH14, DNAH17,
DNAH2, DNAH3, DNAH5, DNAH6, DNAH7, DNAH8, DNAH9, DNAI1, DNAI3, DNAI4, DNAI7, DNAJA1, DNAJA2, DNAJA2-DT, DNAJA3, DNAJA4, DNAJA4-DT, DNAJB1, DNAJB11, DNAJB12, DNAJB13, DNAJB14, DNAJB2, DNAJB4, DNAJB5,
DNAJB5-DT, DNAJB5P1, DNAJB6, DNAJB9, DNAJC1, DNAJC10, DNAJC11, DNAJC12, DNAJC13, DNAJC14, DNAJC16, DNAJC17, DNAJC18, DNAJC19, DNAJC2, DNAJC21, DNAJC22, DNAJC24, DNAJC25, DNAJC25-GNG10, DNAJC27, DNAJC27-AS1, DNAJC28, DNAJC3, DNAJC3-DT,
DNAJC30, DNAJC4, DNAJC5, DNAJC5B, DNAJC5G, DNAJC6, DNAJC7, DNAJC8, DNAJC9-AS1, DNAL1, DNAL4, DNALI1, DNASE1, DNASE1L1, DNASE1L2, DNASE1L3, DNASE2, DNER, DNHD1, DNLZ, DNM1, DNM1L, DNM2, DNM3, DNMBP,
DNMBP-AS1, DNMT1, DNMT3A, DNMT3B, DNPEP, DNPEP-AS1, DNPH1, DNTT, DNTTIP1, DNTTIP2, DOC2A, DOC2B, DOCK1, DOCK10, DOCK11, DOCK2, DOCK3, DOCK4, DOCK5, DOCK6, DOCK7, DOCK7-DT, DOCK8, DOCK9, DOHH,
DOK1, DOK2, DOK3, DOK4, DOK5, DOK6, DOK7, DOLK, DOLPP1, DONSON, DOP1A, DOP1B, DORIP1, DOT1L, DOT1L-AS1, DPAGT1, DPCD, DPEP1, DPF1, DPF2, DPF3, DPH1, DPH2, DPH3, DPH3P2,
DPH5, DPH5-DT, DPH6, DPH6-DT, DPH7, DPM1, DPM2, DPM3, DPP3, DPP4, DPP6, DPP7, DPP8, DPP9, DPPA3P6, DPPA5, DPY19L1, DPY19L2, DPY19L2P1, DPY19L2P2, DPY19L2P3, DPY19L3, DPY19L3-DT, DPY19L4, DPY30,
DPYD, DPYS, DPYSL2, DPYSL3, DPYSL4, DR1, DRAM1, DRAM2, DRAP1, DRAXIN, DRC1, DRC10, DRC12, DRC2, DRC3, DRC4, DRC5, DRC7, DRC8, DRC9, DRD1, DRD2, DRD4, DRG1, DRG2,
DRGX, DROSHA, DSCAML1, DSCC1, DSCR10, DSCR4, DSCR8, DSCR9, DSE, DSEL, DSEL-AS1, DSG1-AS1, DSG2, DSG3, DSN1, DSP, DSP-AS1, DST, DSTN, DSTYK, DTD1, DTD2, DTHD1, DTL, DTNA,
DTNA-AS1, DTNB, DTNBP1, DTWD1, DTWD2, DTX1, DTX2P1-UPK3BP1-PMS2P11, DTX3L, DTX4, DTYMK, DUBR, DUOX1, DUOXA1, DUS1L, DUS2, DUS3L, DUS4L, DUSP1, DUSP10, DUSP11, DUSP12, DUSP13B, DUSP14, DUSP15, DUSP16,
DUSP18, DUSP19, DUSP2, DUSP22, DUSP23, DUSP26, DUSP28, DUSP3, DUSP4, DUSP5, DUSP6, DUSP7, DUSP8, DUSP9, DUT, DUTP4, DUX4, DUX4L18, DVL1, DVL3, DXO, DYDC1, DYDC2, DYM, DYM-AS1,
DYNC1H1, DYNC1I1, DYNC1I2, DYNC1LI1, DYNC1LI2, DYNC1LI2-DT, DYNC2H1, DYNC2I1, DYNC2I2, DYNC2LI1, DYNLL1, DYNLL1P6, DYNLL2, DYNLL2-DT, DYNLRB1, DYNLRB2, DYNLT1, DYNLT2, DYNLT2B, DYNLT3, DYNLT4, DYRK1A, DYRK1B, DYRK2, DYRK3,
DYRK3-AS1, DYRK4, DYSF, DZANK1, DZIP1, DZIP1L, DZIP3, E2F1, E2F2, E2F3, E2F4, E2F5, E2F6, E2F7, E2F8, E4F1, EAF1, EAF2, EAPP, EARS2, EBAG9, EBF1, EBF2, EBF3, EBF4,
EBI3, EBLN3P, EBNA1BP2, EBP, EBPL, ECD, ECE1, ECE2, ECEL1, ECH1, ECHDC1, ECHDC2, ECHDC3, ECHS1, ECI1, ECI2, ECI2-DT, ECM1, ECPAS, ECRG4, ECSCR, ECSIT, ECT2, EDA, EDARADD,
EDC3, EDC4, EDEM1, EDEM2, EDEM3, EDF1, EDIL3, EDIL3-DT, EDN1, EDN2, EDN3, EDNRA, EDRF1, EDRF1-AS1, EDRF1-DT, EEA1, EED, EEF1A1, EEF1A1P23, EEF1A1P25, EEF1A1P4, EEF1AKMT1, EEF1AKMT2, EEF1AKMT3, EEF1B2,
EEF1D, EEF1DP2, EEF1E1, EEF1G, EEF1GP3, EEF2, EEF2K, EEF2KMT, EEFSEC, EEIG1, EEIG2, EEPD1, EFCAB10, EFCAB11, EFCAB12, EFCAB13, EFCAB14, EFCAB14-AS1, EFCAB5, EFCAB6, EFCAB6-DT, EFCAB7, EFEMP2, EFHB, EFHC1,
EFHC2, EFHD1, EFHD2, EFL1, EFNA1, EFNA2, EFNA3, EFNA5, EFNB1, EFNB2, EFNB3, EFR3A, EFR3B, EFS, EFTUD2, EGF, EGFL7, EGFLAM-AS5, EGFR, EGLN1, EGLN2, EGLN3, EGR1, EGR2, EGR3,
EGR4, EHBP1, EHBP1L1, EHD1, EHD2, EHD3, EHD4, EHHADH, EHMT1, EHMT2, EI24, EID1, EID2B, EID3, EIF1, EIF1AD, EIF1AX, EIF1AY, EIF1B, EIF2A, EIF2AK1, EIF2AK1P1, EIF2AK2, EIF2AK3, EIF2AK3-DT,
EIF2AK4, EIF2B1, EIF2B2, EIF2B3, EIF2B4, EIF2B5, EIF2D, EIF2S1, EIF2S2, EIF2S3, EIF2S3B, EIF3A, EIF3B, EIF3D, EIF3E, EIF3F, EIF3G, EIF3H, EIF3I, EIF3IP2, EIF3J, EIF3J-DT, EIF3K, EIF3L, EIF3M,
EIF4A1, EIF4A1P12, EIF4A2, EIF4A3, EIF4B, EIF4E, EIF4E1B, EIF4E2, EIF4E3, EIF4EBP2, EIF4EBP3, EIF4ENIF1, EIF4G1, EIF4G2, EIF4G3, EIF4H, EIF5, EIF5A, EIF5A2, EIF5AL1, EIF5B, EIF6, EIPR1, ELAC1, ELAC2,
ELANE, ELAPOR1, ELAPOR2, ELAVL1, ELAVL2, ELAVL3, ELAVL4, ELAVL4-AS1, ELF1, ELF2, ELF3, ELF4, ELFN1, ELFN2, ELK1, ELK3, ELK4, ELL, ELL2, ELL2P3, ELL3, ELMO1, ELMO1-AS1, ELMO2, ELMOD1,
ELMOD2, ELMOD3, ELN, ELN-AS1, ELOA, ELOA-AS1, ELOA3D, ELOB, ELOC, ELOF1, ELOVL1, ELOVL2, ELOVL2-AS1, ELOVL3, ELOVL4, ELOVL5, ELOVL6, ELOVL7, ELP1, ELP2, ELP3, ELP4, ELP5, ELP6, EMB,
EMBP1, EMC1, EMC1-AS1, EMC10, EMC2, EMC3, EMC4, EMC6, EMC7, EMC8, EMC9, EMCN, EMD, EME1, EME2, EMG1, EMG1-1, EMID1, EMILIN1, EMILIN2, EML1, EML2, EML3, EML4, EML4-AS1,
EML5, EML6, EMP1, EMP2, EMP3, EMSY, EMSY-DT, EMX1, EMX2, EMX2OS, EN1, EN2, EN2-DT, ENAH, ENC1, ENDOD1, ENDOG, ENDOV, ENG, ENGASE, ENHO, ENKD1, ENKUR, ENO1, ENO1-AS1,
ENO2, ENO3, ENO4, ENOPH1, ENOSF1, ENOX1, ENOX2, ENPEP, ENPP1, ENPP2, ENPP3, ENPP4, ENPP5, ENPP6, ENPP7P1, ENPP7P10, ENPP7P14, ENPP7P2, ENPP7P3, ENPP7P4, ENPP7P6, ENPP7P7, ENPP7P8, ENSA, ENSG00000004866,
ENSG00000063587, ENSG00000064489, ENSG00000100101, ENSG00000103472, ENSG00000105793, ENSG00000105889, ENSG00000105988, ENSG00000106540, ENSG00000111671, ENSG00000111780, ENSG00000111850, ENSG00000112541, ENSG00000115239, ENSG00000116957, ENSG00000119812, ENSG00000120341, ENSG00000120709, ENSG00000124224, ENSG00000124593, ENSG00000128438, ENSG00000130703, ENSG00000132832, ENSG00000133808, ENSG00000133961, ENSG00000137843,
ENSG00000139323, ENSG00000139656, ENSG00000140650, ENSG00000141858, ENSG00000141979, ENSG00000144455, ENSG00000144785, ENSG00000145075, ENSG00000145391, ENSG00000145979, ENSG00000146147, ENSG00000148362, ENSG00000149557, ENSG00000150526, ENSG00000151067, ENSG00000151327, ENSG00000152926, ENSG00000154874, ENSG00000156273, ENSG00000157021, ENSG00000158169, ENSG00000158747, ENSG00000159216, ENSG00000159239, ENSG00000159247,
ENSG00000159712, ENSG00000162840, ENSG00000163156, ENSG00000163602, ENSG00000164053, ENSG00000164393, ENSG00000164616, ENSG00000165121, ENSG00000166104, ENSG00000166272, ENSG00000166848, ENSG00000167774, ENSG00000167807, ENSG00000168852, ENSG00000169075, ENSG00000169084, ENSG00000169093, ENSG00000170089, ENSG00000170919, ENSG00000171570, ENSG00000171714, ENSG00000172014, ENSG00000172912, ENSG00000172974, ENSG00000173366,
ENSG00000173867, ENSG00000174495, ENSG00000174840, ENSG00000175170, ENSG00000175779, ENSG00000176043, ENSG00000176124, ENSG00000176222, ENSG00000176378, ENSG00000176654, ENSG00000176700, ENSG00000176912, ENSG00000176933, ENSG00000177173, ENSG00000177261, ENSG00000177337, ENSG00000177418, ENSG00000177738, ENSG00000177822, ENSG00000178146, ENSG00000178596, ENSG00000178636, ENSG00000178734, ENSG00000178882, ENSG00000179038,
ENSG00000179082, ENSG00000179277, ENSG00000179342, ENSG00000179420, ENSG00000179997, ENSG00000180071, ENSG00000180221, ENSG00000180385, ENSG00000180803, ENSG00000180867, ENSG00000181135, ENSG00000181222, ENSG00000181741, ENSG00000182057, ENSG00000182109, ENSG00000182621, ENSG00000182722, ENSG00000182814, ENSG00000182912, ENSG00000183055, ENSG00000183146, ENSG00000183148, ENSG00000183308, ENSG00000183514, ENSG00000184188,
ENSG00000184220, ENSG00000184523, ENSG00000185168, ENSG00000186047, ENSG00000186076, ENSG00000186184, ENSG00000186232, ENSG00000186301, ENSG00000186369, ENSG00000186448, ENSG00000186493, ENSG00000186854, ENSG00000186940, ENSG00000187103, ENSG00000187172, ENSG00000187536, ENSG00000187695, ENSG00000187952, ENSG00000188002, ENSG00000188086, ENSG00000188185, ENSG00000188223, ENSG00000188280, ENSG00000188365, ENSG00000188459,
ENSG00000188477, ENSG00000196096, ENSG00000196295, ENSG00000196605, ENSG00000196741, ENSG00000196826, ENSG00000196951, ENSG00000197099, ENSG00000197182, ENSG00000197536, ENSG00000197912, ENSG00000197943, ENSG00000198106, ENSG00000198134, ENSG00000198211, ENSG00000198454, ENSG00000198738, ENSG00000198948, ENSG00000199319, ENSG00000199640, ENSG00000199815, ENSG00000199927, ENSG00000200084, ENSG00000200304, ENSG00000200895,
ENSG00000200966, ENSG00000202360, ENSG00000203321, ENSG00000203363, ENSG00000203395, ENSG00000203441, ENSG00000203497, ENSG00000203546, ENSG00000203706, ENSG00000203709, ENSG00000203761, ENSG00000203804, ENSG00000203855, ENSG00000204031, ENSG00000204055, ENSG00000204060, ENSG00000204253, ENSG00000204365, ENSG00000204685, ENSG00000204709, ENSG00000204787, ENSG00000204791, ENSG00000204860, ENSG00000204894, ENSG00000205056,
ENSG00000205105, ENSG00000205312, ENSG00000205361, ENSG00000205412, ENSG00000205414, ENSG00000205464, ENSG00000205534, ENSG00000205579, ENSG00000205622, ENSG00000205682, ENSG00000205794, ENSG00000205971, ENSG00000206120, ENSG00000206145, ENSG00000206417, ENSG00000206549, ENSG00000206828, ENSG00000206832, ENSG00000207922, ENSG00000211676, ENSG00000211678, ENSG00000212127, ENSG00000212717, ENSG00000212769, ENSG00000212961,
ENSG00000212978, ENSG00000213018, ENSG00000213028, ENSG00000213060, ENSG00000213076, ENSG00000213082, ENSG00000213150, ENSG00000213160, ENSG00000213189, ENSG00000213204, ENSG00000213228, ENSG00000213260, ENSG00000213279, ENSG00000213297, ENSG00000213344, ENSG00000213383, ENSG00000213400, ENSG00000213449, ENSG00000213513, ENSG00000213549, ENSG00000213592, ENSG00000213735, ENSG00000213755, ENSG00000213761, ENSG00000213770,
ENSG00000213778, ENSG00000213786, ENSG00000213866, ENSG00000213875, ENSG00000213888, ENSG00000213904, ENSG00000213925, ENSG00000213981, ENSG00000213987, ENSG00000213999, ENSG00000214045, ENSG00000214106, ENSG00000214111, ENSG00000214145, ENSG00000214189, ENSG00000214265, ENSG00000214289, ENSG00000214330, ENSG00000214347, ENSG00000214369, ENSG00000214439, ENSG00000214455, ENSG00000214559, ENSG00000214657, ENSG00000214695,
ENSG00000214772, ENSG00000214796, ENSG00000214826, ENSG00000214832, ENSG00000214880, ENSG00000214890, ENSG00000214900, ENSG00000214908, ENSG00000214999, ENSG00000215002, ENSG00000215006, ENSG00000215057, ENSG00000215067, ENSG00000215105, ENSG00000215146, ENSG00000215154, ENSG00000215156, ENSG00000215158, ENSG00000215223, ENSG00000215237, ENSG00000215380, ENSG00000215440, ENSG00000215448, ENSG00000215452, ENSG00000215464,
ENSG00000215483, ENSG00000215720, ENSG00000215765, ENSG00000215790, ENSG00000215838, ENSG00000215878, ENSG00000215905, ENSG00000216331, ENSG00000216378, ENSG00000216439, ENSG00000216519, ENSG00000216621, ENSG00000216657, ENSG00000216663, ENSG00000216753, ENSG00000216775, ENSG00000216809, ENSG00000217027, ENSG00000217041, ENSG00000217330, ENSG00000217372, ENSG00000217585, ENSG00000217746, ENSG00000217801, ENSG00000217878,
ENSG00000218018, ENSG00000218213, ENSG00000218347, ENSG00000218537, ENSG00000218586, ENSG00000218596, ENSG00000218748, ENSG00000218868, ENSG00000219387, ENSG00000219391, ENSG00000219491, ENSG00000219532, ENSG00000219565, ENSG00000219700, ENSG00000219891, ENSG00000220291, ENSG00000220347, ENSG00000220412, ENSG00000220734, ENSG00000220804, ENSG00000220871, ENSG00000221042, ENSG00000221514, ENSG00000221753, ENSG00000221961,
ENSG00000221990, ENSG00000222439, ENSG00000222460, ENSG00000222744, ENSG00000223458, ENSG00000223473, ENSG00000223475, ENSG00000223478, ENSG00000223485, ENSG00000223488, ENSG00000223508, ENSG00000223525, ENSG00000223546, ENSG00000223559, ENSG00000223589, ENSG00000223612, ENSG00000223635, ENSG00000223653, ENSG00000223725, ENSG00000223734, ENSG00000223745, ENSG00000223768, ENSG00000223791, ENSG00000223797, ENSG00000223799,
ENSG00000223804, ENSG00000223841, ENSG00000223864, ENSG00000223884, ENSG00000223935, ENSG00000223946, ENSG00000223948, ENSG00000224032, ENSG00000224040, ENSG00000224043, ENSG00000224063, ENSG00000224067, ENSG00000224079, ENSG00000224086, ENSG00000224093, ENSG00000224104, ENSG00000224110, ENSG00000224128, ENSG00000224157, ENSG00000224159, ENSG00000224167, ENSG00000224235, ENSG00000224260, ENSG00000224273, ENSG00000224277,
ENSG00000224295, ENSG00000224311, ENSG00000224318, ENSG00000224321, ENSG00000224358, ENSG00000224361, ENSG00000224366, ENSG00000224367, ENSG00000224415, ENSG00000224418, ENSG00000224441, ENSG00000224460, ENSG00000224467, ENSG00000224479, ENSG00000224497, ENSG00000224505, ENSG00000224535, ENSG00000224547, ENSG00000224579, ENSG00000224614, ENSG00000224616, ENSG00000224647, ENSG00000224666, ENSG00000224671, ENSG00000224680,
ENSG00000224730, ENSG00000224758, ENSG00000224786, ENSG00000224886, ENSG00000224888, ENSG00000224896, ENSG00000224897, ENSG00000224911, ENSG00000224933, ENSG00000224944, ENSG00000224963, ENSG00000224967, ENSG00000224968, ENSG00000225039, ENSG00000225078, ENSG00000225094, ENSG00000225138, ENSG00000225155, ENSG00000225170, ENSG00000225173, ENSG00000225185, ENSG00000225205, ENSG00000225216, ENSG00000225234, ENSG00000225259,
ENSG00000225282, ENSG00000225302, ENSG00000225329, ENSG00000225385, ENSG00000225386, ENSG00000225387, ENSG00000225398, ENSG00000225422, ENSG00000225442, ENSG00000225446, ENSG00000225505, ENSG00000225506, ENSG00000225507, ENSG00000225511, ENSG00000225513, ENSG00000225640, ENSG00000225675, ENSG00000225681, ENSG00000225710, ENSG00000225727, ENSG00000225741, ENSG00000225742, ENSG00000225746, ENSG00000225760, ENSG00000225762,
ENSG00000225774, ENSG00000225806, ENSG00000225807, ENSG00000225808, ENSG00000225813, ENSG00000225850, ENSG00000225879, ENSG00000225880, ENSG00000225885, ENSG00000225900, ENSG00000225905, ENSG00000225914, ENSG00000225935, ENSG00000225938, ENSG00000225969, ENSG00000225975, ENSG00000225978, ENSG00000225979, ENSG00000225992, ENSG00000226025, ENSG00000226041, ENSG00000226067, ENSG00000226068, ENSG00000226074, ENSG00000226148,
ENSG00000226200, ENSG00000226212, ENSG00000226239, ENSG00000226243, ENSG00000226253, ENSG00000226314, ENSG00000226330, ENSG00000226386, ENSG00000226419, ENSG00000226420, ENSG00000226435, ENSG00000226440, ENSG00000226445, ENSG00000226465, ENSG00000226472, ENSG00000226478, ENSG00000226510, ENSG00000226520, ENSG00000226522, ENSG00000226570, ENSG00000226604, ENSG00000226745, ENSG00000226747, ENSG00000226755, ENSG00000226756,
ENSG00000226773, ENSG00000226781, ENSG00000226803, ENSG00000226819, ENSG00000226822, ENSG00000226853, ENSG00000226856, ENSG00000226859, ENSG00000226863, ENSG00000226864, ENSG00000226875, ENSG00000226878, ENSG00000226912, ENSG00000226942, ENSG00000226944, ENSG00000226954, ENSG00000226965, ENSG00000226968, ENSG00000226987, ENSG00000226989, ENSG00000226999, ENSG00000227002, ENSG00000227014, ENSG00000227028, ENSG00000227036,
ENSG00000227054, ENSG00000227063, ENSG00000227081, ENSG00000227088, ENSG00000227110, ENSG00000227141, ENSG00000227163, ENSG00000227173, ENSG00000227176, ENSG00000227195, ENSG00000227227, ENSG00000227242, ENSG00000227245, ENSG00000227262, ENSG00000227295, ENSG00000227329, ENSG00000227330, ENSG00000227398, ENSG00000227413, ENSG00000227417, ENSG00000227453, ENSG00000227468, ENSG00000227482, ENSG00000227492, ENSG00000227508,
ENSG00000227514, ENSG00000227540, ENSG00000227543, ENSG00000227568, ENSG00000227585, ENSG00000227589, ENSG00000227634, ENSG00000227638, ENSG00000227644, ENSG00000227666, ENSG00000227671, ENSG00000227702, ENSG00000227711, ENSG00000227747, ENSG00000227755, ENSG00000227765, ENSG00000227773, ENSG00000227775, ENSG00000227790, ENSG00000227799, ENSG00000227803, ENSG00000227817, ENSG00000227835, ENSG00000227838, ENSG00000227845,
ENSG00000227882, ENSG00000227893, ENSG00000227910, ENSG00000227925, ENSG00000227946, ENSG00000227959, ENSG00000228007, ENSG00000228015, ENSG00000228020, ENSG00000228043, ENSG00000228044, ENSG00000228055, ENSG00000228065, ENSG00000228076, ENSG00000228082, ENSG00000228085, ENSG00000228144, ENSG00000228146, ENSG00000228161, ENSG00000228175, ENSG00000228196, ENSG00000228201, ENSG00000228225, ENSG00000228236, ENSG00000228242,
ENSG00000228248, ENSG00000228265, ENSG00000228274, ENSG00000228275, ENSG00000228283, ENSG00000228288, ENSG00000228292, ENSG00000228293, ENSG00000228322, ENSG00000228323, ENSG00000228327, ENSG00000228340, ENSG00000228350, ENSG00000228372, ENSG00000228393, ENSG00000228404, ENSG00000228430, ENSG00000228432, ENSG00000228446, ENSG00000228459, ENSG00000228477, ENSG00000228481, ENSG00000228485, ENSG00000228512, ENSG00000228525,
ENSG00000228548, ENSG00000228589, ENSG00000228616, ENSG00000228624, ENSG00000228663, ENSG00000228670, ENSG00000228709, ENSG00000228750, ENSG00000228782, ENSG00000228791, ENSG00000228799, ENSG00000228801, ENSG00000228814, ENSG00000228816, ENSG00000228839, ENSG00000228848, ENSG00000228872, ENSG00000228903, ENSG00000228917, ENSG00000228956, ENSG00000228958, ENSG00000229017, ENSG00000229048, ENSG00000229052, ENSG00000229107,
ENSG00000229140, ENSG00000229167, ENSG00000229182, ENSG00000229204, ENSG00000229213, ENSG00000229251, ENSG00000229254, ENSG00000229273, ENSG00000229288, ENSG00000229291, ENSG00000229316, ENSG00000229386, ENSG00000229388, ENSG00000229407, ENSG00000229421, ENSG00000229473, ENSG00000229498, ENSG00000229530, ENSG00000229539, ENSG00000229582, ENSG00000229609, ENSG00000229647, ENSG00000229666, ENSG00000229672, ENSG00000229694,
ENSG00000229715, ENSG00000229749, ENSG00000229751, ENSG00000229754, ENSG00000229758, ENSG00000229759, ENSG00000229766, ENSG00000229782, ENSG00000229805, ENSG00000229831, ENSG00000229858, ENSG00000229862, ENSG00000229931, ENSG00000229947, ENSG00000229976, ENSG00000229989, ENSG00000229999, ENSG00000230003, ENSG00000230021, ENSG00000230046, ENSG00000230084, ENSG00000230091, ENSG00000230092, ENSG00000230098, ENSG00000230104,
ENSG00000230124, ENSG00000230138, ENSG00000230140, ENSG00000230157, ENSG00000230161, ENSG00000230183, ENSG00000230185, ENSG00000230212, ENSG00000230216, ENSG00000230287, ENSG00000230300, ENSG00000230310, ENSG00000230330, ENSG00000230400, ENSG00000230415, ENSG00000230434, ENSG00000230438, ENSG00000230477, ENSG00000230482, ENSG00000230492, ENSG00000230530, ENSG00000230555, ENSG00000230564, ENSG00000230570, ENSG00000230603,
ENSG00000230604, ENSG00000230618, ENSG00000230630, ENSG00000230641, ENSG00000230647, ENSG00000230658, ENSG00000230695, ENSG00000230710, ENSG00000230731, ENSG00000230750, ENSG00000230769, ENSG00000230789, ENSG00000230807, ENSG00000230821, ENSG00000230832, ENSG00000230834, ENSG00000230840, ENSG00000230860, ENSG00000230866, ENSG00000230886, ENSG00000230910, ENSG00000230911, ENSG00000230913, ENSG00000230914, ENSG00000230946,
ENSG00000230952, ENSG00000230955, ENSG00000230964, ENSG00000230980, ENSG00000230990, ENSG00000230992, ENSG00000231004, ENSG00000231070, ENSG00000231072, ENSG00000231079, ENSG00000231082, ENSG00000231154, ENSG00000231160, ENSG00000231170, ENSG00000231188, ENSG00000231210, ENSG00000231243, ENSG00000231292, ENSG00000231294, ENSG00000231304, ENSG00000231362, ENSG00000231369, ENSG00000231398, ENSG00000231424, ENSG00000231441,
ENSG00000231467, ENSG00000231471, ENSG00000231504, ENSG00000231525, ENSG00000231534, ENSG00000231542, ENSG00000231547, ENSG00000231569, ENSG00000231584, ENSG00000231675, ENSG00000231703, ENSG00000231711, ENSG00000231770, ENSG00000231793, ENSG00000231799, ENSG00000231802, ENSG00000231808, ENSG00000231822, ENSG00000231856, ENSG00000231881, ENSG00000231894, ENSG00000231916, ENSG00000231937, ENSG00000231961, ENSG00000231976,
ENSG00000231991, ENSG00000232015, ENSG00000232022, ENSG00000232046, ENSG00000232057, ENSG00000232065, ENSG00000232068, ENSG00000232089, ENSG00000232096, ENSG00000232098, ENSG00000232104, ENSG00000232114, ENSG00000232196, ENSG00000232200, ENSG00000232202, ENSG00000232230, ENSG00000232242, ENSG00000232259, ENSG00000232298, ENSG00000232320, ENSG00000232334, ENSG00000232352, ENSG00000232412, ENSG00000232445, ENSG00000232480,
ENSG00000232487, ENSG00000232493, ENSG00000232504, ENSG00000232542, ENSG00000232603, ENSG00000232605, ENSG00000232624, ENSG00000232646, ENSG00000232675, ENSG00000232687, ENSG00000232725, ENSG00000232728, ENSG00000232739, ENSG00000232742, ENSG00000232743, ENSG00000232756, ENSG00000232789, ENSG00000232807, ENSG00000232830, ENSG00000232857, ENSG00000232873, ENSG00000232894, ENSG00000232912, ENSG00000232916, ENSG00000232925,
ENSG00000232944, ENSG00000232970, ENSG00000232983, ENSG00000233008, ENSG00000233033, ENSG00000233058, ENSG00000233098, ENSG00000233108, ENSG00000233143, ENSG00000233170, ENSG00000233189, ENSG00000233203, ENSG00000233225, ENSG00000233246, ENSG00000233255, ENSG00000233272, ENSG00000233275, ENSG00000233292, ENSG00000233327, ENSG00000233333, ENSG00000233396, ENSG00000233438, ENSG00000233440, ENSG00000233447, ENSG00000233483,
ENSG00000233509, ENSG00000233529, ENSG00000233547, ENSG00000233575, ENSG00000233626, ENSG00000233644, ENSG00000233661, ENSG00000233672, ENSG00000233684, ENSG00000233695, ENSG00000233703, ENSG00000233720, ENSG00000233727, ENSG00000233730, ENSG00000233747, ENSG00000233751, ENSG00000233766, ENSG00000233797, ENSG00000233806, ENSG00000233825, ENSG00000233830, ENSG00000233836, ENSG00000233858, ENSG00000233868, ENSG00000233871,
ENSG00000233872, ENSG00000233891, ENSG00000233928, ENSG00000233937, ENSG00000233975, ENSG00000234016, ENSG00000234041, ENSG00000234076, ENSG00000234107, ENSG00000234122, ENSG00000234142, ENSG00000234193, ENSG00000234233, ENSG00000234261, ENSG00000234279, ENSG00000234281, ENSG00000234311, ENSG00000234323, ENSG00000234336, ENSG00000234350, ENSG00000234353, ENSG00000234379, ENSG00000234382, ENSG00000234446, ENSG00000234460,
ENSG00000234476, ENSG00000234477, ENSG00000234491, ENSG00000234494, ENSG00000234502, ENSG00000234509, ENSG00000234534, ENSG00000234535, ENSG00000234567, ENSG00000234569, ENSG00000234571, ENSG00000234575, ENSG00000234624, ENSG00000234636, ENSG00000234663, ENSG00000234678, ENSG00000234685, ENSG00000234688, ENSG00000234692, ENSG00000234695, ENSG00000234699, ENSG00000234706, ENSG00000234743, ENSG00000234771, ENSG00000234773,
ENSG00000234775, ENSG00000234784, ENSG00000234811, ENSG00000234816, ENSG00000234896, ENSG00000234922, ENSG00000234925, ENSG00000234928, ENSG00000234983, ENSG00000235010, ENSG00000235013, ENSG00000235021, ENSG00000235035, ENSG00000235036, ENSG00000235042, ENSG00000235058, ENSG00000235060, ENSG00000235084, ENSG00000235120, ENSG00000235121, ENSG00000235128, ENSG00000235151, ENSG00000235159, ENSG00000235186, ENSG00000235189,
ENSG00000235205, ENSG00000235214, ENSG00000235218, ENSG00000235237, ENSG00000235266, ENSG00000235280, ENSG00000235285, ENSG00000235289, ENSG00000235298, ENSG00000235316, ENSG00000235338, ENSG00000235351, ENSG00000235354, ENSG00000235361, ENSG00000235363, ENSG00000235408, ENSG00000235411, ENSG00000235454, ENSG00000235495, ENSG00000235497, ENSG00000235501, ENSG00000235513, ENSG00000235609, ENSG00000235647, ENSG00000235663,
ENSG00000235665, ENSG00000235669, ENSG00000235705, ENSG00000235734, ENSG00000235785, ENSG00000235790, ENSG00000235857, ENSG00000235859, ENSG00000235876, ENSG00000235888, ENSG00000235910, ENSG00000235911, ENSG00000235912, ENSG00000235924, ENSG00000235944, ENSG00000235945, ENSG00000236017, ENSG00000236021, ENSG00000236054, ENSG00000236056, ENSG00000236073, ENSG00000236121, ENSG00000236153, ENSG00000236168, ENSG00000236172,
ENSG00000236200, ENSG00000236208, ENSG00000236217, ENSG00000236244, ENSG00000236255, ENSG00000236262, ENSG00000236269, ENSG00000236307, ENSG00000236333, ENSG00000236352, ENSG00000236355, ENSG00000236473, ENSG00000236476, ENSG00000236478, ENSG00000236514, ENSG00000236519, ENSG00000236527, ENSG00000236542, ENSG00000236555, ENSG00000236569, ENSG00000236617, ENSG00000236643, ENSG00000236677, ENSG00000236698, ENSG00000236741,
ENSG00000236750, ENSG00000236751, ENSG00000236773, ENSG00000236790, ENSG00000236811, ENSG00000236818, ENSG00000236869, ENSG00000236888, ENSG00000236894, ENSG00000236993, ENSG00000237004, ENSG00000237017, ENSG00000237021, ENSG00000237054, ENSG00000237073, ENSG00000237092, ENSG00000237126, ENSG00000237137, ENSG00000237138, ENSG00000237154, ENSG00000237193, ENSG00000237249, ENSG00000237263, ENSG00000237276, ENSG00000237298,
ENSG00000237301, ENSG00000237349, ENSG00000237352, ENSG00000237360, ENSG00000237436, ENSG00000237460, ENSG00000237499, ENSG00000237517, ENSG00000237525, ENSG00000237557, ENSG00000237586, ENSG00000237592, ENSG00000237601, ENSG00000237609, ENSG00000237637, ENSG00000237646, ENSG00000237661, ENSG00000237663, ENSG00000237728, ENSG00000237746, ENSG00000237747, ENSG00000237753, ENSG00000237754, ENSG00000237784, ENSG00000237786,
ENSG00000237797, ENSG00000237836, ENSG00000237854, ENSG00000237863, ENSG00000237864, ENSG00000237879, ENSG00000237892, ENSG00000237922, ENSG00000237945, ENSG00000237980, ENSG00000237990, ENSG00000238018, ENSG00000238021, ENSG00000238045, ENSG00000238058, ENSG00000238063, ENSG00000238123, ENSG00000238132, ENSG00000238139, ENSG00000238164, ENSG00000238166, ENSG00000238221, ENSG00000238225, ENSG00000238262, ENSG00000238266,
ENSG00000238279, ENSG00000238287, ENSG00000238290, ENSG00000239254, ENSG00000239445, ENSG00000239523, ENSG00000239539, ENSG00000239556, ENSG00000239569, ENSG00000239899, ENSG00000239911, ENSG00000239912, ENSG00000239926, ENSG00000239944, ENSG00000239969, ENSG00000239985, ENSG00000240006, ENSG00000240036, ENSG00000240050, ENSG00000240063, ENSG00000240132, ENSG00000240216, ENSG00000240291, ENSG00000240416, ENSG00000240429,
ENSG00000240471, ENSG00000240579, ENSG00000240677, ENSG00000240759, ENSG00000240766, ENSG00000240790, ENSG00000240875, ENSG00000240995, ENSG00000241146, ENSG00000241211, ENSG00000241228, ENSG00000241255, ENSG00000241439, ENSG00000241456, ENSG00000241526, ENSG00000241532, ENSG00000241690, ENSG00000241738, ENSG00000241754, ENSG00000241907, ENSG00000241947, ENSG00000241990, ENSG00000242073, ENSG00000242136, ENSG00000242162
